Set: abnormal number of erythroid precursors
Species: Homo sapiens
Database: Harmonizome dataset HPO Gene-Disease Associations
Description: A deviation from the normal count of erythroid precursor cells, that is, erythroid lineage cells in the bone marrow. (Human Phenotype Ontology, HP_0012131)
Link: http://compbio.charite.de/hpoweb/showterm?id=HP:0012131
Set type: phenotype
Association: gene-phenotype associations by mapping disease genes to disease phenotypes
Measurement: association by data aggregation

Genes (9):
CBLIF CDAN1 CDIN1 G6PC3 KLF1 PUS1 RPL35A RPS14 RPS17
